# mesenchymoma

Organism: Homo sapiens
Source: Harmonizome dataset DISEASES Text-mining Gene-Disease Association Evidence Scores
Set type: disease
Association: gene-disease associations from automated text-mining of biomedical literature
Measurement: association by text-mining

Genes (18):
- MYOG (myogenin)
- MYOD1 (myogenic differentiation 1)
- MB (myoglobin)
- SETD1A (SET domain containing 1A, histone lysine methyltransferase)
- FLI1 (Fli-1 proto-oncogene, ETS transcription factor)
- CALD1 (caldesmon 1)
- MDM2 (MDM2 proto-oncogene)
- FHIT (fragile histidine triad diadenosine triphosphatase)
- HMGA2 (high mobility group AT-hook 2)
- CA2 (carbonic anhydrase 2)
- NCAM1 (neural cell adhesion molecule 1)
- EDA (ectodysplasin A)
- F8 (coagulation factor VIII)
- AFP (alpha fetoprotein)
- TP53 (tumor protein p53)
- WT1 (WT1 transcription factor)
- CDK4 (cyclin dependent kinase 4)
- CDKN1A (cyclin dependent kinase inhibitor 1A)
